# DG(20:1n9/0:0/22:4n6)

Organism: Homo sapiens
Source: Harmonizome dataset HMDB Metabolites of Enzymes
Set type: metabolite
Association: protein-metabolite associations by manual literature curation
Measurement: association by literature curation

Genes (108):
- RASGRP2 (RAS guanyl releasing protein 2)
- DGKG (diacylglycerol kinase gamma)
- CDS1 (CDP-diacylglycerol synthase 1)
- DGKA (diacylglycerol kinase alpha)
- ARAF (A-Raf proto-oncogene, serine/threonine kinase)
- PRKCB (protein kinase C beta)
- PLCD4 (phospholipase C delta 4)
- PRKCD (protein kinase C delta)
- DGAT2L6 (diacylglycerol O-acyltransferase 2 like 6)
- PLCG2 (phospholipase C gamma 2)
- MYO9B (myosin IXB)
- ARHGEF28 (Rho guanine nucleotide exchange factor 28)
- PLCG1 (phospholipase C gamma 1)
- DGAT1 (diacylglycerol O-acyltransferase 1)
- UNC13B (unc-13 homolog B)
- BRAF (B-Raf proto-oncogene, serine/threonine kinase)
- TNS2 (tensin 2)
- PLCZ1 (phospholipase C zeta 1)
- PLCD1 (phospholipase C delta 1)
- MOGAT1 (monoacylglycerol O-acyltransferase 1)
- PRKCE (protein kinase C epsilon)
- UNC13C (unc-13 homolog C)
- GMIP (GEM interacting protein)
- DGKQ (diacylglycerol kinase theta)
- AKAP13 (A-kinase anchoring protein 13)
- PRKCQ (protein kinase C theta)
- LIPG (lipase G, endothelial type)
- PGS1 (phosphatidylglycerophosphate synthase 1)
- PLCB3 (phospholipase C beta 3)
- TRPC6 (transient receptor potential cation channel subfamily C member 6)
- PNLIP (pancreatic lipase)
- PNLIPRP1 (pancreatic lipase related protein 1)
- PNPLA2 (patatin like domain 2, triacylglycerol lipase)
- MOGAT3 (monoacylglycerol O-acyltransferase 3)
- RAPGEF2 (Rap guanine nucleotide exchange factor 2)
- ARHGAP45 (Rho GTPase activating protein 45)
- DEF8 (differentially expressed in FDCP 8 homolog)
- PRKCG (protein kinase C gamma)
- AWAT1 (acyl-CoA wax alcohol acyltransferase 1)
- AGK (acylglycerol kinase)
- CDC42BPB (CDC42 binding protein kinase beta)
- PRKCH (protein kinase C eta)
- DGKE (diacylglycerol kinase epsilon)
- DGKI (diacylglycerol kinase iota)
- SGMS1 (sphingomyelin synthase 1)
- LIPE (lipase E, hormone sensitive type)
- LIPC (lipase C, hepatic type)
- DGKH (diacylglycerol kinase eta)
- PITPNM1 (phosphatidylinositol transfer protein membrane associated 1)
- PRKCI (protein kinase C iota)
- AWAT2 (acyl-CoA wax alcohol acyltransferase 2)
- UNC13A (unc-13 homolog A)
- PLCD3 (phospholipase C delta 3)
- PLPP1 (phospholipid phosphatase 1)
- RAF1 (Raf-1 proto-oncogene, serine/threonine kinase)
- ROCK2 (Rho associated coiled-coil containing protein kinase 2)
- PCYT1A (phosphate cytidylyltransferase 1A, choline)
- PLCB4 (phospholipase C beta 4)
- SLC27A1 (solute carrier family 27 member 1)
- CHPT1 (choline phosphotransferase 1)
- CDC42BPG (CDC42 binding protein kinase gamma)
- PLCH2 (phospholipase C eta 2)
- PLPP2 (phospholipid phosphatase 2)
- RASGRP1 (RAS guanyl releasing protein 1)
- PNLIPRP2 (pancreatic lipase related protein 2 (gene/pseudogene))
- PNPLA4 (patatin like domain 4, phospholipase and triacylglycerol lipase)
- STAC3 (SH3 and cysteine rich domain 3)
- DGKK (diacylglycerol kinase kappa)
- DGKD (diacylglycerol kinase delta)
- DAGLB (diacylglycerol lipase beta)
- RASGRP4 (RAS guanyl releasing protein 4)
- DGAT2 (diacylglycerol O-acyltransferase 2)
- PLCB1 (phospholipase C beta 1)
- PRKD2 (protein kinase D2)
- LIPF (lipase F, gastric type)
- ROCK1 (Rho associated coiled-coil containing protein kinase 1)
- PLCE1 (phospholipase C epsilon 1)
- SGMS2 (sphingomyelin synthase 2)
- PLEKHM1 (pleckstrin homology and RUN domain containing M1)
- PLEKHM3 (pleckstrin homology domain containing M3)
- GAL3ST1 (galactose-3-O-sulfotransferase 1)
- PNPLA3 (patatin like domain 3, 1-acylglycerol-3-phosphate O-acyltransferase)
- PLCH1 (phospholipase C eta 1)
- DGKB (diacylglycerol kinase beta)
- PRKCA (protein kinase C alpha)
- CEL (carboxyl ester lipase)
- CDC42BPA (CDC42 binding protein kinase alpha)
- VAV2 (vav guanine nucleotide exchange factor 2)
- PLPP3 (phospholipid phosphatase 3)
- KSR1 (kinase suppressor of ras 1)
- ARHGAP29 (Rho GTPase activating protein 29)
- TRPC3 (transient receptor potential cation channel subfamily C member 3)
- DAGLA (diacylglycerol lipase alpha)
- MOGAT2 (monoacylglycerol O-acyltransferase 2)
- PRKCZ (protein kinase C zeta)
- CIT (citron rho-interacting serine/threonine kinase)
- KSR2 (kinase suppressor of ras 2)
- RASSF1 (Ras association domain family member 1)
- CDS2 (CDP-diacylglycerol synthase 2)
- TRPC7 (transient receptor potential cation channel subfamily C member 7)
- PRKD1 (protein kinase D1)
- PLCB2 (phospholipase C beta 2)
- LPL (lipoprotein lipase)
- VAV3 (vav guanine nucleotide exchange factor 3)
- PNLIPRP3 (pancreatic lipase related protein 3)
- ARHGEF2 (Rho/Rac guanine nucleotide exchange factor 2)
- CDIPT (CDP-diacylglycerol--inositol 3-phosphatidyltransferase)
- PRKD3 (protein kinase D3)

Link: http://www.hmdb.ca/metabolites/HMDB56226
